positive regulation of cytokine production involved in inflammatory response
Xenopus tropicalis, Gene Ontology annotations

Any process that activates or increases the frequency, rate or extent of cytokine production involved in inflammatory response.

Identifier: GO:1900017
Parent terms: is a positive regulation of cytokine production; is a regulation of cytokine production involved in inflammatory response
Regulates: positively regulates cytokine production involved in inflammatory response
Aspect: biological process
Evidence codes: IBA biological aspect of ancestor

Genes annotated directly: involved in, IBA (4):
- il17ra (interleukin 17 receptor A)
- il17rc (interleukin 17 receptor C)
- il17re (interleukin 17 receptor E)
- il17rel (interleukin 17 receptor E like gene 1)
